# skeletal muscle atrophy (GO:0014732)

Organism: Mus musculus
Source: miEAA, GO Annotations indirect mature

microRNAs (22):
mmu-miR-717, mmu-miR-3473d, mmu-miR-495-3p, mmu-miR-362-5p, mmu-miR-3097-3p, mmu-miR-674-5p, mmu-miR-339-5p, mmu-miR-509-5p, mmu-miR-706, mmu-miR-1192, mmu-miR-10b-5p, mmu-miR-5135, mmu-miR-290a-5p, mmu-miR-1895, mmu-miR-136-5p, mmu-miR-129-5p, mmu-miR-3082-5p, mmu-miR-10a-5p, mmu-miR-758-3p, mmu-miR-292a-5p, mmu-miR-544-5p, mmu-miR-539-5p
